# Peripheral T Cell Lymphoma PTCL

Organism: Homo sapiens
Source: Enrichr library MAGMA Drugs and Diseases
Set type: genes mapped to variants associated with a trait
Resource: https://github.com/nybell/drugsets/tree/main/DATA/GENESETS

Genes (14):
- FBXW7 (F-box and WD repeat domain containing 7)
- HDAC1 (histone deacetylase 1)
- HDAC10 (histone deacetylase 10)
- HDAC11 (histone deacetylase 11)
- HDAC2 (histone deacetylase 2)
- HDAC3 (histone deacetylase 3)
- HDAC4 (histone deacetylase 4)
- HDAC5 (histone deacetylase 5)
- HDAC6 (histone deacetylase 6)
- HDAC7 (histone deacetylase 7)
- HDAC8 (histone deacetylase 8)
- HDAC9 (histone deacetylase 9)
- KMT2A (lysine methyltransferase 2A)
- UGT1A1 (UDP glucuronosyltransferase family 1 member A1)
